Organism: Rattus norvegicus
Source: Rat Genome Database disease ontology annotations
Evidence codes: ISO sequence orthology

Genes annotated directly (2):
- Rnaseh2b (ribonuclease H2, subunit B): ISO from ClinVar PMID:16845400
- Samhd1 (SAM and HD domain containing deoxynucleoside triphosphate triphosphohydrolase 1): ISO from ClinVar

Further genes annotated to more specific terms (2):
Sting1, Trex1

Disease: Chilblains
Recurrent localized itching, swelling and painful erythema on the fingers, toes or ears, produced by exposure to cold.
Identifier: DOID:9004248
Synonyms: Chilblain; Idiopathic Perniosis; Pernio; Pernios; Pernioses; Perniosis
Parent terms: is a Frostbite
Child terms with annotated genes: Chilblain Lupus 2 (1); Chilblain Lupus 1 (3)
